Organism: Rattus norvegicus
Source: Rat Genome Database disease ontology annotations
Evidence codes: ISO sequence orthology

Genes annotated directly (2):
- Lmna (lamin A/C): ISO from OMIM; ISO from ClinVar PMID:10080180; ISO from CTD PMID:12788894; 1 more
- Mmp9 (matrix metallopeptidase 9): ISO from CTD PMID:18554282

Disease: mandibuloacral dysplasia type A lipodystrophy
A mandibuloacral dysplasia that has material basis in homozygous or compound heterozygous mutation in the gene encoding lamin A/C (LMNA) on chromosome 1q22 and that is characterized by growth retardation, craniofacial anomalies with mandibular hypoplasia, skeletal abnormalities with progressive osteolysis of the distal phalanges and clavicles, and pigmentary skin changes. The lipodystrophy is characterized by a marked acral loss of fatty tissue with normal or increased fatty tissue in the neck and trunk.
Identifier: DOID:0081128
Synonyms: Craniomandibular Dermatodysostosis; lipodystrophy type A associated with mandibuloacral dysplasia; MADA; mandibuloacral dysplasia with type A lipodystrophy; mandibuloacral dysplasia with type A lipodystrophy, atypical
Parent terms: is a mandibuloacral dysplasia; is a lipodystrophy; is a Acro-Osteolysis
